# mevalonate kinase activity

Organism: Drosophila melanogaster
Source: Gene Ontology annotations
Aspect: molecular function
Evidence codes: IBA biological aspect of ancestor; IEA electronic annotation; ISS sequence or structural similarity

Catalysis of the reaction: (R)-mevalonate + ATP = (R)-5-phosphomevalonate + ADP + 2 H+.

Genes annotated directly (1):
- Mvk (Mevalonate kinase): enables, IEA; IBA; ISS PMID:14960281; ISS PMID:22758915

Identifier: GO:0004496
Parent terms: is a kinase activity; is a phosphotransferase activity, alcohol group as acceptor
